Organism: Sus scrofa
Source: Gene Ontology annotations
Aspect: cellular component
Evidence codes: IEA electronic annotation

Genes annotated directly (1):
- TEPSIN (TEPSIN adaptor related protein complex 4 accessory protein): located in, IEA

Further genes annotated to more specific terms (98):
VTI1B, AP1S3, AP2B1, GOSR2, CLINT1, SEC24B, AP2A2, A0A287BA99, AP1M2, SEC16B, KDELR3, ATP6AP2, AFTPH, ATP6V1H, ATP6V1C1, TYRP1, DIPK2A, AP4B1, CLTA, STX17, ATP6V0A1, ATP6V1B2, SYNRG, COPG2, NECAP1,
CLTC, SEC31B, COPB1, SEC24A, COPE, SEC24D, SAR1B, COPZ2, AP2A1, PPP1R21, EPN3, CLBA1, USO1, SREBF2, CLTB, ATP6V1A, AP1S1, AP2M1, PDCD6, TBC1D5, REEP6, SREBF1, AP2S1, TMED3, AP1S2,
VMA12, ADCY8, ATP6V0C, SEC16A, ATP6V1D, DENND1A, ATP6V1G2, EPS15, DAW1, AP1G2, SEC31A, A0A8W4F9H1, SAR1A, KDELR1, NECAP2, EPN1, KLHL12, ENTHD1, STON2, AP1G1, RASSF9, SEC13, ARCN1, DBNL, AP3B2,
ATP6V0B, CIDEB, SEC24C, PEF1, CEMIP, COPB2, TMED7, SCAP, SEC23IP, SEC23B, COPA, SLC30A5, AP1B1, AP1M1, SLC18A3, SCYL1, COPG1, COPZ1, VMA21, AP3B1, VTI1A, SEC23A, KDELR2

GO term: coated vesicle membrane
The lipid bilayer surrounding a coated vesicle.
Identifier: GO:0030662
Parent terms: is a cytoplasmic vesicle membrane; is a bounding membrane of organelle; part of coated vesicle
Child terms with annotated genes: ER to Golgi transport vesicle membrane (30); vesicle coat (55); COPI-coated vesicle membrane (18); clathrin-coated vesicle membrane (51)
